Organism: Aspergillus nidulans FGSC A4
Source: Gene Ontology annotations
Aspect: biological process
Evidence codes: IBA biological aspect of ancestor

Genes annotated directly (2):
- ANIA_02874 (uncharacterized protein): involved in, IBA
- ANIA_06978 (Ran guanyl-nucleotide exchange factor rcc1): involved in, IBA

GO term: regulation of mitotic spindle assembly
Any process that modulates the frequency, rate or extent of mitotic spindle assembly.
Identifier: GO:1901673
Synonyms: regulation of spindle assembly involved in mitosis
Parent terms: is a regulation of mitotic spindle organization; is a regulation of spindle assembly
Regulates: regulates mitotic spindle assembly
